Gene list: ER TO GOLGI TRANSPORT VESICLE MEMBRANE
Species: Homo sapiens
Database: Enrichr library COMPARTMENTS Curated 2025
Set type: proteins located in a subcellular compartment
Resource: https://compartments.jensenlab.org/Search

Genes (53):
- AREG (amphiregulin)
- B2M (beta-2-microglobulin)
- CD59 (CD59 molecule (CD59 blood group))
- CD74 (CD74 molecule)
- CIDEB (cell death inducing DFFA like effector b)
- CNIH1 (cornichon family member 1)
- CNIH2 (cornichon family AMPA receptor auxiliary protein 2)
- CNIH3 (cornichon family AMPA receptor auxiliary protein 3)
- FOLR2 (folate receptor beta)
- GOSR2 (golgi SNAP receptor complex member 2)
- GRIA1 (glutamate ionotropic receptor AMPA type subunit 1)
- HLA-A (major histocompatibility complex, class I, A)
- HLA-B (major histocompatibility complex, class I, B)
- HLA-C (major histocompatibility complex, class I, C)
- HLA-DPA1 (major histocompatibility complex, class II, DP alpha 1)
- HLA-DQA1 (major histocompatibility complex, class II, DQ alpha 1)
- HLA-DQA2 (major histocompatibility complex, class II, DQ alpha 2)
- HLA-DQB2 (major histocompatibility complex, class II, DQ beta 2)
- HLA-DRA (major histocompatibility complex, class II, DR alpha)
- HLA-DRB1 (major histocompatibility complex, class II, DR beta 1)
- HLA-DRB3 (major histocompatibility complex, class II, DR beta 3)
- HLA-DRB5 (major histocompatibility complex, class II, DR beta 5)
- HLA-E (major histocompatibility complex, class I, E)
- HLA-F (major histocompatibility complex, class I, F)
- HLA-G (major histocompatibility complex, class I, G)
- KLHL12 (kelch like family member 12)
- LMAN1 (lectin, mannose binding 1)
- MCFD2 (multiple coagulation factor deficiency 2, ER cargo receptor complex subunit)
- PDCD6 (programmed cell death 6)
- PEF1 (penta-EF-hand domain containing 1)
- SAR1A (secretion associated Ras related GTPase 1A)
- SAR1B (secretion associated Ras related GTPase 1B)
- SEC13 (SEC13 homolog, nuclear pore and COPII component)
- SEC16A (SEC16 homolog A, endoplasmic reticulum export factor)
- SEC16B (SEC16 homolog B, endoplasmic reticulum export factor)
- SEC22B (SEC22 homolog B, vesicle trafficking protein)
- SEC23A (SEC23 homolog A, COPII component)
- SEC23B (SEC23 homolog B, COPII component)
- SEC24A (SEC24 homolog A, COPII component)
- SEC24B (SEC24 homolog B, COPII component)
- SEC24C (SEC24 homolog C, COPII component)
- SEC24D (SEC24 homolog D, COPII component)
- SEC31A (SEC31 homolog A, COPII component)
- SEC31B (SEC31 homolog B, COPII component)
- SLC30A5 (solute carrier family 30 member 5)
- STX5 (syntaxin 5)
- TGFA (transforming growth factor alpha)
- TMED10 (transmembrane p24 trafficking protein 10)
- TMED2 (transmembrane p24 trafficking protein 2)
- TMED7 (transmembrane p24 trafficking protein 7)
- USO1 (USO1 vesicle transport factor)
- VTI1A (vesicle transport through interaction with t-SNAREs 1A)
- VTI1B (vesicle transport through interaction with t-SNAREs 1B)
